Organism: Homo sapiens
Source: Enrichr library ARCHS4 TFs Coexp
Set type: genes whose expression correlates most with the named gene across public RNA-seq samples
Resource: http://amp.pharm.mssm.edu/archs4

Genes (299):
TMEM140, FYB1, LCP2, TCP11L2, IL7R, ARHGAP4, SPG11, RASSF5, STK10, RAB37, RAP1B, GVINP1, CASP4, RESF1, PLCB2, LNPEP, TMEM154, HACD4, ERAP1, ZNF831, GPR174, AKNA, PTPN18, MAP3K2, CD244,
DOCK10, PRKCH, SEPTIN6, ITGA4, MAP3K5, PTPN22, RAPGEF6, IPCEF1, FAM78A, ADCY7, SNRK, XRN1, MNDA, FLI1, JAML, STARD5, JAK3, LY75, ADIPOR1, CXCR2P1, F13A1, IRAK3, KLF13, KLF3, EMB,
RIPOR2, TAP2, STK4, CASP8, P2RY8, PARP14, SAMD9L, ARHGEF1, TAGAP, MTPN, NLRC3, CCND3, CARD8, CARD11, TGFBR2, NFKBIZ, CYTH1, TLR1, HECA, ERAP2, ARHGAP45, JAK1, TC2N, RUFY1, IKZF3,
ELK4, SYNE3, LYST, HLA-E, BTN3A1, UTRN, MPEG1, PSD4, CD48, DAPP1, CD28, ANO6, INPP5D, NFATC2, SP110, DEF6, MAP3K1, TXNIP, MED13L, TLR8, MAX, RGS10, PTK2B, B2M, PCGF5,
LIMS1, ETS1, PARVG, AKAP13, IQGAP1, USP15, PIK3CG, CCDC88C, CAVIN2, RP11-686D22.10, C11orf21, ATP2A3, SLC12A6, SKAP2, AC013264.1, RAP1A, IRF2, KDM2A, RIOK3, UHMK1, PRKCB, GNA13, RNF169, SORL1, STAT6,
GRAP2, VPS13C, PRKCQ, ACAP2, CCDC69, ELF1, RP11-632K20.7, ATM, SP100, TMEM14EP, ACTR3, LCP1, SMCHD1, PCNX1, CNST, JAK2, LRRK2, GIMAP8, XK, CASP1, PTPRJ, CD53, GOLGA5P1, LRRFIP1, RBL2,
RGS18, PTPN6, ATXN7, MYO1G, NCKAP1L, MARF1, SNX20, DGKD, APBB1IP, KAT2B, SETX, GBP2, TMC6, RASAL3, PIK3AP1, SEMA4D, BLTP1, SMG1, RP11-488L18.4, STK17B, KDM7A, EPB41, PBXIP1, CTB-133G6.1, BTK,
MCTP2, RNF213, STIM1, ZZEF1, CYBB, PPTC7, SF3B1, MLLT6, NR3C1, HERC1, AHNAK, MSN, CELF2, SASH3, ESYT2, TRIM38, WHAMMP2, EVI2B, PIK3CD, IL10RA, NLRC5, RASSF2, PARP8, TLN1, PIP4K2A,
SAMD9, SSH2, IL16, MYCBP2, DDX60L, MPP1, MFSD1, TEP1, CTSS, TGOLN2, CLEC12A, GLIPR1, SP140, ARHGAP25, ITK, DIAPH1, RASA3, CTD-2207O23.3, ANKRD44, APOL6, BCL2, RASSF3, RASGRP2, SUN2, DOCK11,
CAB39, KCNA3, DDX17, HCLS1, UBA7, TMC8, TUBB1, MARCHF8, DPYD, PTPRC, SYK, PLEKHA2, PIK3IP1, SMARCA2, E2F3P1, NCOA4, ITSN2, GRK2, CYTIP, WDR26, DOCK2, USP24, ARHGEF6, TMEM71, PICALM,
BIRC3, STK38, SNAP23, ATP11B, CYLD, SLFN5, HIVEP2, KAT6A, ITGAL, EVI2A, NIBAN1, FBXO7, MCL1, IFI16, TRAPPC10, DOCK8, CFLAR, PTGS1, TRANK1, CDC42SE1, FGL2, EHBP1L1, ERBIN, ZAP70, MBNL3,
CLEC2D, TRIP12, ARHGAP30, OGT, CNTRL, TLR4, BTN3A3, AKAP19, ANKRD13A, RCSD1, AOAH, TRAF3IP3, LYN, ARHGAP15, AHR, ARAP2, RPS6KA3, SAMHD1, H2AC6, OSBPL8, IKZF1, SELP, STX11, DYRK1A

Gene list: MBNL1 human tf ARCHS4 coexpression
